# negative regulation of protein import into nucleus

Organism: Rattus norvegicus
Source: Gene Ontology annotations
Aspect: biological process
Evidence codes: IDA direct assay; IEA electronic annotation; IMP mutant phenotype; ISO sequence orthology; ISS sequence or structural similarity

Any process that stops, prevents, or reduces the frequency, rate or extent of the movement of proteins from the cytoplasm into the nucleus.

Genes annotated directly (8):
- Akap1 (A-kinase anchoring protein 1): involved in, IMP PMID:19358331
- Apod (apolipoprotein D): involved in, ISS; ISO
- Cabp1 (calcium binding protein 1): involved in, IMP PMID:18303947
- Chp1 (calcineurin-like EF-hand protein 1): involved in, ISS; ISO
- Hnf4a (hepatocyte nuclear factor 4, alpha): involved in, IDA PMID:16584384
- Ppp2ca (protein phosphatase 2 catalytic subunit alpha): involved in, IMP PMID:18322138
- Tgs1 (trimethylguanosine synthase 1): involved in, IMP PMID:37175791
- Ufm1 (ubiquitin-fold modifier 1): involved in, IEA

Genes annotated directly: involved in, IEA; ISO (5):
Fermt1, Rab23, Ywhab, Mdfic, Sirt6

Genes annotated directly: involved in, ISO (6):
LOC134486712, Cd36l1, Cd36, Nfkbia, Sumo1, Ywhae

Genes annotated directly: acts upstream of or within, ISO (5):
- Angpt1 (angiopoietin 1)
- Ei24 (EI24, autophagy associated transmembrane protein)
- Nf1 (neurofibromin 1)
- Pkia (cAMP-dependent protein kinase inhibitor alpha)
- Pkig (cAMP-dependent protein kinase inhibitor gamma)

Identifier: GO:0042308
Synonyms: down regulation of protein import into nucleus; down-regulation of protein import into nucleus; downregulation of protein import into nucleus; negative regulation of protein import into cell nucleus; negative regulation of protein transport from cytoplasm to nucleus; negative regulation of protein-nucleus import
Parent terms: is a regulation of protein import into nucleus; is a negative regulation of nucleocytoplasmic transport; is a negative regulation of intracellular protein transport; is a negative regulation of protein localization to nucleus
Regulates: negatively regulates protein import into nucleus
